# ZNF484 (zinc finger protein 484)

Organism: Homo sapiens
Source: ChEA3 tissue library, colon
Content: genes co-expressed with the factor in samples of this tissue

Co-expressed genes (300):
PHIP, RBM15, RNF169, ERCC6L2, CEP57L1, ZNF148, ZNF292, ZNF451, RIF1, ZRANB3, ZZZ3, CAPN7, TTC21B, ZNF644, MGA, SLF1, WRN, CEP290, ZNF236, ZMYM1, ZBED6, ZNF800, ATRX, ANKRD26, CWF19L2,
PTPN4, NEMF, BDP1, ALMS1, MTF2, UBE3A, RO60, MRPS30, PCM1, MTREX, HEATR1, NAA35, PRPF40A, UBR1, USP45, PALB2, PHF3, ARID2, INVS, CAND1, ATAD5, CEP295, MED23, ZNF460, MTR,
UBA6, NHLRC2, SMARCAD1, TRIM23, FAM185A, SRFBP1, ARL5A, ATR, ZNF721, FAM133B, CEP120, ESCO1, SP3, RGPD8, LRRC40, RAPGEF6, RPS6KC1, NUP155, LRBA, MIS18BP1, G2E3, SCAF8, MTFR1, IMMP2L, ASCC3,
CENPC, ERCC6, LTN1, HBS1L, AQR, ZNF654, BARD1, NBAS, HAUS6, SUV39H2, TRIM33, CDC73, ZNF510, REST, POFUT3, ZFYVE16, ZNF852, CEP152, FOCAD, SLF2, NEK1, KNL1, RANBP2, RRP15, CCDC18,
CEP192, SP4, WDR41, SMARCA5, SMAD5, RBAK, ZNF79, BRIP1, TNKS, SRBD1, RLIM, MKLN1, ZNF407, TRNT1, GNPDA2, DCUN1D1, AC073052.1, UBR3, SOCS5, USP37, KIAA1586, WDR36, TSGA10, BBX, MED13,
ZFX, HECTD1, ZNF398, PPP1R9A, POLA1, ATL2, PBRM1, RC3H2, AC096949.1, WAPL, TPR, CLOCK, DHX15, CENPE, FSBP, RP11-33B1.1, DHX36, NAA25, B3GALNT2, SLC39A10, DCP2, TGS1, ATAD2B, RFX3, CDKAL1,
NUFIP2, ZNF749, SF3B1, CHM, ZNF280C, TAF2, CCNT1, HELLS, AP4E1, USP34, TATDN2P2, MPHOSPH9, SLC4A7, CRYBG3, U2SURP, GAPVD1, TNPO1, RLF, DCUN1D4, STRN3, GPATCH2, ST7L, POLQ, LRP6, MIB1,
ZNF658, ANKRD13C, MYO9A, UBR5, EEF1AKMT2, STAU2, ASPM, MAK16, NEDD1, RBM41, SASS6, NBEA, RP11-449H3.3, KDM5A, FANCM, CEP97, INTS2, NUP54, PTAR1, DEPDC1, ARHGAP5, FANCB, CCDC66, ZBTB35, IPO11,
GPATCH2L, KIF20B, MAP4K5, ZDBF2, SMC3, SPICE1, TBL1XR1, AC002543.2, TRAPPC8, ZNF776, HNRNPR, FIRRM, NUP35, CHD1, UTP20, TUT4, GTF2H2C, TXNRD3, STX17, DIAPH3, AFG2A, ZBTB21, BRCA2, MSANTD4, PTPRG,
G3BP1, BTBD7, RP11-474L11.5, CUL5, ZCCHC4, PRR14L, MLH3, UCHL5, KPNA1, NEIL3, GAS2L3, RBBP8, ERGIC2, MDN1, MAN1A2, AHCTF1, ZNF782, SUZ12, NCBP1, MATR3, ICE1, KRR1, STXBP4, PMS2P3, ZNF638,
NF1, FEM1B, CCDC138, CPLANE1, ZNF138, ZMYM2, KIF18A, ALKBH8, THAP5, KIF14, FAT1, PSMD10P1, PLK4, EXOC6B, XPO4, NDC80, GNL3L, PMS1, ZNF805, NOC3L, VPS8, ZNF627, BCAS3, VPS13A, ZNF286A,
TBK1, ZNF680, NAA30, PMS2, ZGRF1, MFSD1P1, LIN7C, TMEM33, RHOT1, ZNF124, RAD18, USP47, NCKAP1, RP11-506H20.2, POLK, TMEM161B, CEP350, MYCBP2, TRDMT1, NUP58, METTL21AP1, SNX13, TTK, TMEM237, GTF3C3
